Phenotype: cornea ulcer
Species: Mus musculus
Database: Mouse Genome Informatics, Mammalian Phenotype annotations of single-gene genotypes
Description: an area of tissue erosion in the transparent anterior portion of the fibrous coat of the eye that serves as the chief refractory structure
Identifier: MP:0009825
Synonyms: corneal ulcer; corneal ulceration; tunica cornea ulcer; ulceration of the cornea
Parent terms: is a abnormal cornea morphology

Genes whose perturbation gives this phenotype (3):
- Edaradd (EDAR associated via death domain): Edaradd<cr>/Edaradd<cr>
- Lmx1b (LIM homeobox transcription factor 1 beta): Lmx1b<Icst>/Lmx1b<+> PMID:24809698
- Lmna (lamin A): Lmna<tm1b(EUCOMM)Wtsi>/Lmna<+>
